Organism: Homo sapiens
Source: Harmonizome dataset TargetScan Predicted Nonconserved microRNA Targets
Set type: microRNA
Association: target gene-microRNA associations predicted using nonconserved miRNA seed sequences
Measurement: association by computational motif search

Genes (327):
CNTD1, MBD3L3, SLC25A37, MBD3L4, SMARCB1, MORC3, MYCBP, AKR1D1, GAD1, GPRASP1, MAT1A, MACF1, ZNF701, CCNDBP1, IL5RA, EPC2, FIP1L1, DISC1, NPY2R, MBD3L5, TNFSF8, TBC1D23, ZNF699, NME1-NME2, CES5A,
ELF1, P2RY8, STC2, LARS1, NME2, ZNF547, KLHL20, KCTD18, MINAR1, DARS2, ID4, SUGCT, ZNF562, TAPT1, C10orf95, SLC52A3, TMEM207, MCM9, COL5A2, MECR, LANCL3, DDX21, CD226, GRIN2A, NWD2,
G6PC3, LATS2, CEP20, KREMEN1, TSPAN18, MANBA, NHEJ1, PCDH10, MINDY1, UPK1A, LEPROTL1, LOC100507462, HLA-DQA1, SNX25, CD24, CCR5, MRS2, ALKBH1, GCNA, TTC28, ZNF425, LOC100506422, MS4A4A, ARMC2, MEGF10,
CNDP2, GK, WBP2NL, PSMC3IP, IL1RAP, ABHD17A, ROR1, RMDN1, SHROOM3, PRPF38A, KBTBD13, SUPT6H, HSD3B2, SLC5A7, ZNF587B, BNIP2, CLEC12A, LSMEM1, STAMBP, DNMT3L, RFLNB, NRP1, NEDD4L, CELF4, BEND4,
AMACR, NKAPD1, CDNF, NRROS, SHCBP1, ABHD11, DPF3, SOWAHC, OPRM1, MAB21L3, CHST11, KCTD15, HPCA, SAP130, G6PC2, CCDC102B, MMRN2, COA7, CC2D2A, ABHD5, CCDC89, SAXO2, PTCH2, TCEA3, PLA2R1,
PNPLA5, CEP97, CTSO, CLEC5A, FAM229B, ALDH8A1, CYP27C1, NRG1, IKBKE, TTC33, PADI6, USH2A, YIPF2, IL33, TNKS, METTL6, ADAT1, PLPP5, NAALADL1, SLC25A21, GOLGA6C, ANKRD13A, SAP18, SMC1A, TRIM41,
CCN5, SNX33, GOLM1, PHF2, KIAA0753, GJB7, ZNF551, SVOP, HLCS, KCNC4, SLC35D3, CD300LG, RASSF5, ACKR2, OLFML2B, CYP20A1, KCNK6, SPATA18, BCKDHB, BLTP2, MOK, ZNF654, HMOX2, DDIT4L, TNFAIP2,
CRCP, ADORA1, SNX10, HOXA13, DCAF4L2, PCLAF, SLC35C1, C1RL, SRSF11, FHDC1, LAS1L, HAS3, IGF1R, CNOT6, ATG4C, HCN1, POF1B, VIP, ITPR3, PGAM5, ALDH2, ANO10, RNF13, PRKCE, PANK3,
COG6, CARS2, XAF1, ZFAND5, HEATR1, ZFYVE26, GALNT6, FFAR4, LAGE3, GCC1, GSPT1, GIMAP1, SF3A3, MTSS1, PHYHIP, CHCHD3, QNG1, PRRG1, QSOX2, SLF2, GCSAML, NKX3-1, BTBD3, GNL3, IMPA1,
MAPDA, ARMC8, SOX9, CLTC, EIF4H, HEMK2, CCDC186, KATNAL2, TTL, SLC24A3, EDIL3, PCGF3, NR2F2, CARD8, SYNDIG1, LYPD6B, RUFY3, GALNT10, PLIN2, TBX15, ABCG8, RSPH6A, STARD8, ZNF436, MYH15,
RPP30, PTGFR, AGPS, SLC44A1, NECAP2, GOLGA6L9, VAX1, DNAJA2, UBA5, CCDC33, EPHA5, HRH1, ITSN1, PLEKHG1, GLIPR1, RPL28, AP5Z1, RTL3, NCAM2, MYBL2, POU2F1, IST1, LANCL2, ELAPOR1, EDNRA,
PNPLA4, TMEM243, CAVIN1, FBXL17, IPO5, PPP3CA, KLHDC7A, TMEM119, FBN2, TMEM127, SFMBT2, ATP9A, NR3C2, FAM20A, OR11A1, DNASE1L1, KANSL1L, TNIP3, ATOH8, GRPEL2, FAM107A, SAMD7, TMEM144, DORIP1, NKPD1,
FBXO31, ABCC4, NYAP2, ACSS1, CD86, GTPBP10, NEUROD4, CCNT2, FLVCR1, YY1, NUP62, HDAC9, ZNF449, ANGPT2, RTCA, STK25, PRPS1, PSD3, ORMDL3, CLCNKB, EPS15, PPM1K, DDHD1, SSR1, KLHL5,
AZIN1, ENPP6

Set: hsa-miR-4423-5p
Link: http://www.targetscan.org/cgi-bin/targetscan/vert_70/targetscan.cgi?mirg=hsa-miR-4423-5p
